Relations of Homo sapiens MTMR4 in curated interaction databases, through Pathway Commons

MTMR4 interacts with ABCF3 (BioGRID) [PMID 33961781]; ACAD11 (BioGRID) [PMID 27432908, 28675297]; ADSL (BioGRID) [PMID 28675297]; AHCYL1 (BioGRID) [PMID 28675297]; ALOX5 (IntAct/BioGRID) [PMID 28514442, 33961781]; AP1B1 (BioGRID) [PMID 28675297]; AP2A1 (BioGRID) [PMID 28675297]; AP2A2 (BioGRID) [PMID 27432908]; AP2B1 (BioGRID) [PMID 28675297]; AP2M1 (BioGRID) [PMID 27432908, 28675297]; ASB6 (BioGRID) [PMID 33961781]; ATAD3A (BioGRID) [PMID 28675297]; ATP6V1G3 (IntAct/BioGRID) [PMID 28514442]; ATR (BioGRID) [PMID 27432908]; AURKA (IntAct/BioGRID) [PMID 26186194, 28514442, 28675297, 33961781]; BASP1 (BioGRID) [PMID 25659891]; BCL2 (BioGRID) [PMID 33961781]; BIRC8 (BioGRID) [PMID 33961781]; CADPS (BioGRID) [PMID 33961781]; CC2D1A (BioGRID) [PMID 28675297]; CCDC71 (BioGRID) [PMID 33961781]; CDC45 (BioGRID) [PMID 33961781]; CDO1 (IntAct/BioGRID) [PMID 28514442, 33961781]; CEP55 (IntAct/BioGRID) [PMID 25659891, 27432908, 27880917, 28675297, 33961781]; CHEK1 (BioGRID) [PMID 28675297].
MTMR4 interacts with CIT (BioGRID) [PMID 31586073]; COQ3 (BioGRID) [PMID 33961781]; CSNK1A1 (BioGRID) [PMID 28675297]; CSNK1A1L (BioGRID) [PMID 28675297]; CSNK1D (BioGRID) [PMID 28675297]; CSNK1E (IntAct/BioGRID) [PMID 28514442, 28675297]; CUL2 (BioGRID) [PMID 28675297]; CUL3 (BioGRID) [PMID 35563538]; DHX40 (BioGRID) [PMID 28675297]; DIDO1 (BioGRID) [PMID 33961781]; DIP2B (BioGRID) [PMID 28675297]; DNAJC10 (IntAct/BioGRID) [PMID 27432908, 28514442, 28675297, 33961781]; DUSP7 (BioGRID) [PMID 27432908]; ELAVL1 (BioGRID) [PMID 19322201]; ELP3 (BioGRID) [PMID 28675297]; ENSA (IntAct/BioGRID) [PMID 28514442]; ERP44 (BioGRID) [PMID 33961781]; EXOC4 (BioGRID) [PMID 27432908]; FEZF1 (BioGRID) [PMID 33961781]; FMR1 (IntAct) [PMID 31413325]; FN3KRP (BioGRID) [PMID 28675297]; FOXJ1 (BioGRID) [PMID 33961781]; FOXK1 (BioGRID) [PMID 28675297]; FOXK2 (BioGRID) [PMID 28675297]; FTSJ3 (BioGRID) [PMID 33961781].
MTMR4 interacts with GLI4 (BioGRID) [PMID 33961781]; GOLGA5 (IntAct/BioGRID) [PMID 27880917]; GPX1 (BioGRID) [PMID 28675297]; GTSE1 (BioGRID) [PMID 33961781]; HIPK3 (IntAct/BioGRID/HPRD) [PMID 15231748]; HNF4A (BIND) [PMID 14988562]; HOOK2 (IntAct) [PMID 34882091]; HOOK3 (IntAct/BioGRID) [PMID 28514442, 33961781]; HSBP1 (BioGRID) [PMID 25659891]; HSF2BP (BioGRID) [PMID 33961781]; IFT27 (BioGRID) [PMID 33961781]; IL10 (BioGRID) [PMID 33961781]; INO80C (BioGRID) [PMID 33961781]; INSIG1 (BioGRID) [PMID 33961781]; IRS2 (BioGRID) [PMID 28675297]; KIF7 (BioGRID) [PMID 28675297]; LANCL2 (BioGRID) [PMID 28675297]; MADD (BioGRID) [PMID 33961781]; MAP1LC3B (BioGRID) [PMID 33545068]; MAPK1 (BioGRID) [PMID 28675297]; MCM5 (BioGRID) [PMID 28675297]; MED18 (IntAct/BioGRID) [PMID 28514442, 33961781]; MRPL38 (IntAct/BioGRID) [PMID 28514442]; MSH6 (BioGRID) [PMID 25659891]; MTMR3 (IntAct/BioGRID) [PMID 25659891, 26787466, 27432908, 27880917, 28675297].
MTMR4 interacts with MTMR7 (BioGRID) [PMID 28675297]; NCAPD3 (BioGRID) [PMID 28675297]; NCAPG2 (BioGRID) [PMID 28675297]; NCAPH2 (BioGRID) [PMID 28675297]; NEDD1 (BioGRID) [PMID 28675297]; NEDD4 (BioGRID) [PMID 19125695]; NEMP1 (BioGRID) [PMID 33961781]; NTAQ1 (IntAct/BioGRID) [PMID 28514442, 33961781]; NTN5 (BioGRID) [PMID 33961781]; OBSL1 (BioGRID) [PMID 28675297]; OPTN (BioGRID) [PMID 31723608]; PADI4 (BioGRID) [PMID 33961781]; PGAM5 (BioGRID) [PMID 28675297]; PICALM (BioGRID) [PMID 28675297]; PIGH (BioGRID) [PMID 33961781]; PIP5K1A (BioGRID) [PMID 28675297]; PKP3 (BioGRID) [PMID 28675297]; PLD2 (BioGRID) [PMID 28675297]; PLK1 (BioGRID) [PMID 25659891, 28675297]; POLD1 (BioGRID) [PMID 28675297]; POLDIP2 (BioGRID) [PMID 27432908]; POLE (BioGRID) [PMID 28675297]; POLE2 (BioGRID) [PMID 28675297]; PPIE (BioGRID) [PMID 33961781]; PPIL4 (BioGRID) [PMID 28675297].
MTMR4 interacts with PRKCI (IntAct/BioGRID) [PMID 27880917]; PRPS1 (BioGRID) [PMID 28675297]; PTRH1 (BioGRID) [PMID 28675297]; PUSL1 (BioGRID) [PMID 28675297]; RAB11A (BioGRID) [PMID 27432908]; RAB8A (BioGRID) [PMID 27432908]; RAF1 (IntAct) [PMID 37045861]; RAMP1 (BioGRID) [PMID 33961781]; RB1CC1 (IntAct/BioGRID) [PMID 25659891, 27880917, 34226595]; REST (BioGRID) [PMID 27976729]; RFC3 (BioGRID) [PMID 28675297]; RHPN1 (IntAct/BioGRID) [PMID 28514442, 33961781]; RPS27A (BioGRID) [PMID 33961781]; S100A2 (BioGRID) [PMID 33961781]; S100P (BioGRID) [PMID 33961781]; SALL4 (BioGRID) [PMID 33961781]; SCO2 (BioGRID) [PMID 27432908]; SFN (IntAct/BioGRID) [PMID 28675297, 36931259]; SIX5 (BioGRID) [PMID 33961781]; SLC16A11 (IntAct) [PMID 28666119]; SLU7 (BioGRID) [PMID 33961781]; SMAD2 (IntAct/BioGRID) [PMID 20061380, 28675297]; SMAD3 (IntAct) [PMID 20061380]; SMC2 (BioGRID) [PMID 28675297]; SMC4 (BioGRID) [PMID 28675297].
MTMR4 interacts with SMG7 (IntAct/BioGRID) [PMID 27880917]; SNX8 (BioGRID) [PMID 28675297]; SQSTM1 (BioGRID) [PMID 33545068]; STK11 (BioGRID) [PMID 33961781]; SYNGR1 (BioGRID) [PMID 33961781]; TAS2R31 (BioGRID) [PMID 33961781]; TBRG4 (IntAct) [PMID 17353931]; TMEM154 (BioGRID) [PMID 33961781]; TMEM160 (IntAct/BioGRID) [PMID 27880917]; TMEM68 (BioGRID) [PMID 33961781]; TRIM14 (BioGRID) [PMID 28675297]; TRIM25 (BioGRID) [PMID 29117863]; TRIM28 (BioGRID) [PMID 28675297]; TRNT1 (BioGRID) [PMID 33961781]; TYK2 (BioGRID) [PMID 28675297]; UBA52 (BioGRID) [PMID 33961781]; UBB (BioGRID) [PMID 33961781]; UBC (BioGRID) [PMID 33961781]; UPP1 (BioGRID) [PMID 28675297]; UTP6 (BioGRID) [PMID 28675297]; VAPA (BioGRID) [PMID 28675297]; VARS1 (BioGRID) [PMID 28675297]; VIRMA (BioGRID) [PMID 29507755]; WDR6 (BioGRID) [PMID 28675297]; YWHAB (IntAct/BioGRID) [PMID 27432908, 28514442, 28675297, 33961781, 35271311, 36931259].
MTMR4 interacts with YWHAE (IntAct/BioGRID) [PMID 28675297, 36931259]; YWHAG (IntAct/BioGRID) [PMID 28514442, 28675297, 33961781, 35271311, 36931259]; YWHAH (IntAct/BioGRID) [PMID 25659891, 27432908, 28514442, 33961781, 36931259]; YWHAQ (IntAct/BioGRID) [PMID 28514442, 28675297, 33961781, 36931259]; YWHAZ (IntAct/BioGRID) [PMID 27432908, 28675297, 36931259]; ZFPL1 (BioGRID) [PMID 34079125]; ZNF263 (IntAct/BioGRID) [PMID 28514442, 33961781]; ZNF408 (IntAct/BioGRID) [PMID 28514442, 33961781]; ZNF414 (IntAct/BioGRID) [PMID 28514442, 33961781]; ZNF548 (BioGRID) [PMID 28675297]; ZNF598 (BioGRID) [PMID 28675297]; ZNF669 (IntAct/BioGRID) [PMID 28514442, 33961781]; ZNF684 (IntAct/BioGRID) [PMID 28514442, 33961781]; ZSCAN31 (IntAct/BioGRID) [PMID 28514442, 33961781].